Organism: Homo sapiens
Source: Harmonizome dataset Biocarta Pathways
Set type: pathway
Association: protein-pathway associations from curated pathways
Measurement: association by literature curation

Genes (23):
LMNA, TNFSF12, TNFRSF10A, DFFA, FADD, RIPK1, DFFB, PARP1, CASP7, CASP6, TNFRSF10B, CASP3, TRAF2, TNFRSF25, CASP8, SPTAN1, GAS2, TRADD, TNFSF10, MAP3K14, CASP10, ACTA1, BID

Gene set: induction of apoptosis through dr3 and dr4/5 death receptors
Link: http://cgap.nci.nih.gov/Pathways/BioCarta/h_deathPathway
